# 3-oxoadipyl-CoA thiolase activity

Organism: Escherichia coli K-12
Source: Gene Ontology annotations
Aspect: molecular function
Evidence codes: IDA direct assay; IEA electronic annotation

Catalysis of the reaction: succinyl-CoA + acetyl-CoA = CoA + 3-oxoadipyl-CoA.

Genes annotated directly (1):
- paaJ (beta-ketoadipyl-CoA thiolase): enables, IDA PMID:17259607; IEA

Identifier: GO:0033812
Parent terms: is a acetyl-CoA C-acyltransferase activity
